ClinVar Gene-Phenotype Associations
Organism: Homo sapiens
Source: Harmonizome
SNP-phenotype associations curated by ClinVar users from various sources

## Congenital generalized lipodystrophy type 1
Genes: AGPAT2

## Peroxisome biogenesis disorder 6B
Genes: PEX10

## Mitochondrial complex III deficiency, nuclear type 2
Genes: TTC19

## Spondyloepimetaphyseal dysplasia with multiple dislocations
Genes: KIF22

## Congenital sensory neuropathy with selective loss of small myelinated fibers
Genes: NGF

## Charcot-Marie-Tooth disease, type IA
Genes: PMP22

## Hypomagnesemia 4, renal
Genes: EGF

## PTEN hamartoma tumor syndrome
mutation and the involvement of derivatives of all 3 germ cell layers, manifesting with hamartomas, overgrowth and neoplasia. Currently, subsets carrying clinical diagnoses of Cowden syndrome, Bannayan-Riley-Ruvalcaba syndrome, Proteus and Proteus-like syndromes and SOLAMEN syndrome (see these terms) belong to PHTS. (Orphanet Rare Disease Ontology, Orphanet_306498)
Genes: PTEN

## Atrial septal defect 4
Genes: TBX20

## Advanced sleep phase syndrome, familial, 2
Genes: CSNK1D

## Kenny syndrome
Genes: FAM111A

## Multiple mitochondrial dysfunctions syndrome 3
Genes: IBA57

## Heterotaxy, visceral, 2, autosomal
Genes: CFC1

## Spinal muscular atrophy, lower extremity predominant 2, autosomal dominant
Genes: BICD2

## X-linked hypospadias 1
Genes: AR

## Hyperferritinemia cataract syndrome
Genes: FTL

## Interstitial lung disease, nephrotic syndrome, and epidermolysis bullosa, congenital
Genes: ITGA3

## Congenital disorder of glycosylation type 1P
Genes: ALG11

## Hypogonadotropic hypogonadism 11 with or without anosmia
Genes: TACR3

## Familial cardiomyopathy
Genes: MYH7

## Infantile-onset ascending hereditary spastic paralysis
Infantile-onset ascending hereditary spastic paralysis (IAHSP) is a very rare motor neuron disease characterized by severe spasticity of the lower limbs in early life, progression of spasticity to the upper limbs in late childhood, and dysarthria. (Orphanet Rare Disease Ontology, Orphanet_293168)
Genes: ALS2

## Limb-girdle muscular dystrophy, type 2E
Genes: SGCB

## Galactosialidosis, early infantile
Genes: CTSA

## C syndrome
C syndrome is a rare multiple congenital anomaly/intellectual disability syndrome characterized by trigonocephaly and metopic suture synostosis, dysmorphic facial features, short neck, skeletal anomalies, and variable intellectual disability. (Orphanet Rare Disease Ontology, Orphanet_1308)
Genes: CD96

## Familial dysautonomia
OMIM mapping confirmed by DO. [SN]. (Human Disease Ontology, DOID_11589)
Genes: ELP1

## Early infantile epileptic encephalopathy 18
Genes: SZT2

## Carney complex, type 1
An autosomal dominant disease characterized by myxomas, spotty pigmentation of the skin and endocrine overactivity. (Human Disease Ontology, DOID_0050471)
Genes: PRKAR1A

## Deafness, autosomal recessive 77
Genes: LOXHD1

## Erythrocytosis, familial, 4
Genes: EPAS1

## Immunodeficiency 12
Genes: MALT1

